# normal centromeric outer repeat transcript level

Organism: Schizosaccharomyces pombe
Source: PomBase single-locus phenotype annotations

A cell phenotype observed in the vegetative growth phase of the life cycle in which the amount of RNAs transcribed from the centromere outer repeat region measured in a cell is normal (i.e. indistinguishable from wild type).

Genes whose perturbation gives this phenotype (23):
- chp2 (heterochromatin (HP1) family chromodomain protein Chp2): chp2delta (deletion, transcript expression level) PMID:19111658
- clr1 (SHREC complex intermodule linker subunit Clr1): clr1delta (deletion, transcript expression level) PMID:19111658
- clr2 (SHREC complex subunit Clr2): clr2delta (deletion, transcript expression level) PMID:19111658
- clr3 (class 2 histone deacetylase Clr3): clr3delta (deletion, transcript expression level) PMID:19111658
- dcr1 (dicer): dcr1-R1322A (amino_acid_mutation, Not assayed or wild type, Other) PMID:21847092
- ers1 (RNA-silencing factor Ers1): ers1delta (deletion, reporter gene assay) PMID:18658154
- gad8 (serine/threonine protein kinase (AGC family) Gad8): gad8delta (deletion, quantitative PCR) PMID:29632066
- gcn5 (SAGA complex histone acetyltransferase catalytic subunit Gcn5): gcn5delta (deletion, reporter gene assay) PMID:26443059
- hht3 (histone H3 h3.3): hht3-K9M,K14R (amino_acid_mutation, Not assayed or wild type, transcript expression level) PMID:34010645; hht3-K9M,S10D (amino_acid_mutation, Not assayed or wild type, quantitative PCR) PMID:27648579
- iss10 (protein Iss10): iss10delta (deletion, transcript expression level) PMID:24713849
- mit1 (SHREC complex ATP-dependent chromatin remodeller Mit1): mit1delta (deletion, transcript expression level) PMID:19111658
- mtl1 (exosome RNA helicase subunit Mtl1): mtl1+ (wild_type, Knockdown, transcript expression level) PMID:24713849
- poz1 (protein Poz1): poz1-W209A (amino_acid_mutation, Not assayed or wild type, transcript expression level) PMID:24240238
- red5 (zinc finger CCCH domain-containing protein): red5+ (wild_type, Knockdown, transcript expression level) PMID:24713849
- rmn1 (MTREC (exosome adaptor) complex RNA-binding subunit Rmn1): rmn1delta (deletion, transcript expression level) PMID:24713849
- ryh1 (Rab family GTPase Ryh1): ryh1delta (deletion, quantitative PCR) PMID:29632066
- sgf29 (SAGA complex subunit Sgf29): sgf29delta (deletion, reporter gene assay) PMID:26443059
- spt7 (SAGA complex bromodomain subunit Spt7): spt7delta (deletion, reporter gene assay) PMID:26443059
- ste20 (target of rapamycin complex 2 subunit ste20): ste20delta (deletion, quantitative PCR) PMID:29632066
- tfx1 (translin family protein): tfx1delta (deletion, transcript expression level) PMID:27183912
- tor1 (TORC2 serine/threonine protein kinase Tor1): tor1delta (deletion, quantitative PCR) PMID:29632066
- tsn1 (translin): tsn1delta (deletion, transcript expression level) PMID:27183912
- ubp8 (SAGA complex ubiquitin Ubp8): ubp8delta (deletion, reporter gene assay) PMID:26443059

Further genes annotated to more specific terms (14):
chp1, clr4, dis3, hht2, hrp3, lsd1, raf1, raf2, rik1, seb1, set1, sir2, stc1, tas3

Identifier: FYPO:0002567
Synonyms: normal accumulation of centromeric outer repeat transcripts during vegetative growth; normal accumulation of non-coding outer repeat transcripts; normal centromeric outer repeat transcript level during vegetative growth; normal level of centromeric outer repeat transcripts
Parent terms: is a normal centromeric RNA level during vegetative growth
Child terms with annotated genes: normal centromeric outer repeat transcript-derived siRNA level (14)
